Pathway: Mepivacaine Action Pathway
Species: Homo sapiens
Database: PathWhiz, Enrichment Map gene sets
Identifier: PW000405

Genes (30):
- CHRNB2 (cholinergic receptor nicotinic beta 2 subunit)
- ATP1A1 (ATPase Na+/K+ transporting subunit alpha 1)
- POMC (proopiomelanocortin)
- GRIN2A (glutamate ionotropic receptor NMDA type subunit 2A)
- GRIN3A (glutamate ionotropic receptor NMDA type subunit 3A)
- KCNIP2 (potassium voltage-gated channel interacting protein 2)
- CHRNA4 (cholinergic receptor nicotinic alpha 4 subunit)
- ADRA1A (adrenoceptor alpha 1A)
- SLC6A3 (solute carrier family 6 member 3)
- KCND2 (potassium voltage-gated channel subfamily D member 2)
- ATP1B4 (ATPase Na+/K+ transporting family member beta 4)
- HTR1A (5-hydroxytryptamine receptor 1A)
- SLC6A2 (solute carrier family 6 member 2)
- PCSK2 (proprotein convertase subtilisin/kexin type 2)
- DRD1 (dopamine receptor D1)
- ATP1B2 (ATPase Na+/K+ transporting subunit beta 2)
- FXYD2 (FXYD domain containing ion transport regulator 2)
- GRIN1 (glutamate ionotropic receptor NMDA type subunit 1)
- ATP1A4 (ATPase Na+/K+ transporting subunit alpha 4)
- SCN1B (sodium voltage-gated channel beta subunit 1)
- SLC6A4 (solute carrier family 6 member 4)
- CACNB1 (calcium voltage-gated channel auxiliary subunit beta 1)
- SCN10A (sodium voltage-gated channel alpha subunit 10)
- CACNA2D2 (calcium voltage-gated channel auxiliary subunit alpha2delta 2)
- ATP1A2 (ATPase Na+/K+ transporting subunit alpha 2)
- ATP1B1 (ATPase Na+/K+ transporting subunit beta 1)
- ATP1A3 (ATPase Na+/K+ transporting subunit alpha 3)
- CACNA1A (calcium voltage-gated channel subunit alpha1 A)
- OPRM1 (opioid receptor mu 1)
- ATP1B3 (ATPase Na+/K+ transporting subunit beta 3)
